Organism: Homo sapiens
Source: Probes & Drugs

Targets (7):
- MMP14 (matrix metallopeptidase 14): biochemical pActivity 4.51
- MMP12 (matrix metallopeptidase 12): biochemical pActivity 6.32
- MMP26 (matrix metallopeptidase 26): biochemical pActivity 4.74
- MMP16 (matrix metallopeptidase 16): biochemical pActivity 4.49
- MMP9 (matrix metallopeptidase 9): biochemical pActivity 5.44
- MMP15 (matrix metallopeptidase 15): biochemical pActivity 4.86
- MMP2 (matrix metallopeptidase 2): biochemical pActivity 6.36

Compound: PD180886
